Organism: Mus musculus
Source: Enrichr library MGI Mammalian Phenotype Level 4 2024
Set type: genes associated with a phenotype
Resource: http://www.informatics.jax.org/

Genes (9):
Rtel1, Axin1, Cnbp, Ssbp3, Otx2, Pdpk1, Efna5, Csk, Ovol2

Gene list: Abnormal Cephalic Neural Fold Morphology MP:0011259
